microRNA set: CAGGCGG
Species: Homo sapiens
Database: miEAA, miRBase Seed family mature

microRNAs (1):
hsa-miR-3937
